GO term: acylpyruvate hydrolase activity
Species: Bos taurus
Database: Gene Ontology annotations
Description: Catalysis of the reaction: a 3-acylpyruvate + H2O = a carboxylate + pyruvate.
Identifier: GO:0047621
Parent terms: is a hydrolase activity, acting on carbon-carbon bonds, in ketonic substances
Aspect: molecular function
Evidence codes: IEA electronic annotation; ISS sequence or structural similarity

Genes annotated directly (1):
- FAHD1 (fumarylacetoacetate hydrolase domain containing 1): enables, IEA; ISS
